Organism: Homo sapiens
Source: MSigDB 2026.2.Hs, GO biological process

Members (7):
SAXO6, RBM14, KAT2A, BRCA1, KAT2B, CDK5RAP2, TRIM37

Gene list: GOBP_NEGATIVE_REGULATION_OF_CENTRIOLE_REPLICATION
negative regulation of centriole replication
Exact source: GO:0046600
